# autosomal dominant keratitis

Organism: Xenopus laevis
Source: Alliance of Genome Resources disease annotations
Evidence codes: IEA electronic annotation

A keratitis characterized by corneal opacification and vascularization and foveal hypoplasia that has material basis in heterozygous mutation in the PAX6 gene on chromosome 11p13.

Associated genes (2):
- pax6.S (paired box 6 S homeolog): implicated via orthology, IEA based on PAX6 (Hsa)
- pax6.L (paired box 6 L homeolog): implicated via orthology, IEA based on PAX6 (Hsa)

Further genes annotated to more specific terms (2):
- gjb2.L (gap junction protein beta 2 L homeolog)
- gjb2.S (gap junction protein beta 2 S homeolog)

Identifier: DOID:0111383
Synonyms: dominantly inherited keratitis; hereditary keratitis
Parent terms: is a autosomal dominant disease; is a keratitis
Child terms with annotated genes: autosomal dominant keratitis-ichthyosis-deafness syndrome (2)
